# Sturge-Weber syndrome

Organism: Homo sapiens
Source: Enrichr library Rare Diseases GeneRIF ARCHS4 Predictions
Set type: genes associated with a disease
Resource: https://www.ncbi.nlm.nih.gov/gene/about-generif

Genes (200):
LOX, LIMA1, SEC61A1, ATP2C1, UACA, SLC36A1, ARL8B, TCP1, SEC24D, PLAUR, SPCS3, TPM4, TSLIG3A, NR3C1, HTRA1, SBDS, MXRA8, COL6A3, TIMP2, CLMP, RGS5, SRXN1, KDELR3, TRAM2, CLTC,
ANXA5, CRABP2, PXDC1, PSG4, FNDC3B, KCTD9, HEXB, MTHFD2, CRIM1, CD109, LMAN1, COLGALT1, ALCAM, CKAP4, RHOQ, S100A11, NPC2, PLEKHB2, CCDC80, ITGB1, TPD52L2, GLIPR1, ETF1, CTSB, FAM114A1,
EHD2, EMILIN2, TUBB6, BMP1, ADAM9, STC2, ARSB, PLA2G7, GNPNAT1, RAB7B, ADAM12, NDST1, TMEM43, NT5E, COPB1, SQOR, NPTN, GNS, MYL12B, WDR1, LAMC1, PCDHGB5, MMP2, GALNT5, LACC1,
EXT2, NEK7, SEMA3C, PI4K2B, CDC50A, INHBA, DAB2, ANXA2, PARVA, CDH11, HDLBP, POSTN, DDR2, NOTCH2, LAMP2, CALU, SSR3, ALDH1L2, COPZ2, HEG1, PDCD6IP, MYO1B, GM2A, PAPPA, ACTR3,
ATP13A3, ITGBL1, ARHGAP31, COL12A1, SETD7, SLC7A11, PPIC, CYFIP1, CAPN2, TNFRSF12A, CD59, FKBP9, ARSJ, SLC38A2, NRP1, VEGFC, ZDHHC5, FBN1, PI4K2A, CCND1, GSTO1, TNS3, FSTL1, MTPN, SNX9,
POFUT1, LTBP2, PTX3, FAM120A, FUCA1, TRIP12, UAP1, FAM20C, LOXL2, CREG1, CALD1, LRP1, CTSL, LGALS1, TXNRD1, ADAMTS2, LACTB, TBC1D2, FPR3, ITGA11, DSE, TMEM165, TRAM1, CD44, THBS1,
CD68, ANTXR2, TWF1, GNG12, COL5A1, CD63, KDELR2, UBE3C, PICALM, NAA50, IL13RA1, IPO7, ITGAV, NCEH1, DNAJC13, GNA12, NIBAN2, ANO6, MYOF, FRMD6, TMED5, AHRR, FTL, ASPH, ACSL4,
CTSZ, CMKLR1, ATL3, STEAP3, PDCD1LG2, TGFBI, LHFPL2, GALNT1, EFR3A, CYP26B1, LAMP1, TMED7, MMP14, CLIC4, VAMP3, ITGB5, CHPF2, PALM2AKAP2, ACTN1, TM9SF3, CAV1, LRRC59, ACTR2, CLEC5A, LMNA
